Disease: Kniest dysplasia
Species: Homo sapiens
Database: Orphanet rare diseases and associated genes
Description: A rare type 2 collagen-related bone disorder characterized by moderately severe chondrodysplasia with disproportionate short stature of prenatal onset, prominent joints with restricted mobility, large epiphyses and dumbbell deformity of the long bones. It was first described in 1952 by Dr Wilhelm Kniest, a German pediatrician.
Identifier: ORPHA:485
Parent terms: is a Spondyloepiphyseal dysplasia and spondyloepimetaphyseal dysplasia; is a Pierre Robin syndrome associated with collagen disease; is a Type 2 collagen-related bone disorder

Associated genes (1):
- COL2A1 (collagen type II alpha 1 chain): disease-causing germline mutation(s), PMID:10406661 PMID:15895462
